Organism: Mus musculus
Source: Enrichr library KOMP2 Mouse Phenotypes 2022
Set type: genes associated with a phenotype
Resource: https://www.mousephenotype.org/

Genes (26):
Pygo2, Elavl1, Tmem132a, Slc25a1, Col11a1, Grhl2, Fgfr1op2, Slmap, Svep1, Pcsk5, Cxcr4, Pcgf3, Slc35d1, Ror2, Papss2, Psen1, Rgl1, Fuz, Kif1b, Snx3, Rab34, Axin2, Nabp2, Slc26a2, Inpp5e,
Dpf2

Gene list: Abnormal Limb Morphology (MP:0002109)
